# embryonal neoplasm

Organism: Homo sapiens
Source: Harmonizome dataset HPO Gene-Disease Associations
Set type: phenotype
Association: gene-phenotype associations by mapping disease genes to disease phenotypes
Measurement: association by data aggregation

A germ cell cancer that is associated with an embryo. (Human Disease Ontology, DOID_688)

Genes (31):
APC, BRCA2, BUB1, BUB1B, BUB3, CDC73, CDKN1C, CEP57, CHEK2, DIS3L2, FGFR3, GPC3, GPC4, H19, HDAC4, IGF2, KCNQ1OT1, KIT, MNX1, NFIX, NSD1, PALB2, PIK3CA, RB1, SETBP1,
SLC37A4, SLC67A1, STK11, TP53, TRIM37, WT1

Link: http://compbio.charite.de/hpoweb/showterm?id=HP:0002898
